Organism: Mus musculus
Source: Mouse Genome Informatics, Mammalian Phenotype annotations of single-gene genotypes

Genes whose perturbation gives this phenotype (13):
- Rgsc916: Rgsc916/Rgsc916<+>
- Dll1 (delta like canonical Notch ligand 1): Dll1<tm1Gos>/Dll1<+> PMID:19562077
- Rgsc466: Rgsc466/Rgsc466<+>
- Oit3 (oncoprotein induced transcript 3): Oit3<tm1Zgh>/Oit3<tm1Zgh> PMID:22306318
- Mocs2 (molybdenum cofactor synthesis 2): Mocs2<tm1(KOMP)Vlcg>/Mocs2<tm1(KOMP)Vlcg> PMID:27138983
- Rgsc1666: Rgsc1666/Rgsc1666<+>
- Xdh (xanthine dehydrogenase): Xdh<tm1Fink>/Xdh<tm1Fink> PMID:15528468; Xdh<renf>/Xdh<renf> PMID:23024809
- Igk (immunoglobulin kappa chain complex): Igk<tm1.1Cog>/Igk<tm1.1Cog> PMID:16543471; Igk<tm1.1Cog>/Igk<tm1.2Cog> PMID:16543471
- Hnf1a (HNF1 homeobox A): Hnf1a<tm1Mya>/Hnf1a<tm1Mya> PMID:8598044; Hnf1a<tm2Mya>/Hnf1a<tm2Mya> PMID:8598044
- Mocos (molybdenum cofactor sulfurase): Mocos<em2(IMPC)Ics>/Mocos<em2(IMPC)Ics> PMID:35372998
- Cebpd (CCAAT/enhancer binding protein delta): Cebpd<tm1Pfj>/Cebpd<tm1Pfj> PMID:16873376
- Pitx3 (paired-like homeodomain transcription factor 3): Pitx3<eyl>/Pitx3<eyl> PMID:20033184
- Rgsc1662: Rgsc1662/Rgsc1662<+>

Phenotype: decreased blood uric acid level
reduced concentration in the blood of the final oxidation product of purine catabolism in humans and primates, but which in rodents and most other mammals is normally is further oxidized by uricase to allantoin that is excreted in the urine
Identifier: MP:0008822
Synonyms: hypouricaemia; hypouricemia; reduced blood uric acid level
Parent terms: is a abnormal blood uric acid level
